Transcription factor: PBX1 (PBX homeobox 1)
Species: Homo sapiens
Database: ChEA3 tissue library, urinary
Content: genes co-expressed with the factor in samples of this tissue

Co-expressed genes (300):
MAPK10, ARID1B, ANKRD50, MAML3, MECOM, CHD9, ARID2, ASH1L, TSHZ2, SPG11, KARS1P1, BAZ2B, SOS1, ZNF528, TET2, ZMYM2, VWA8, TBCK, UGT1A13P, PTPN13, TRERF1, BLTP1, LPP, DDX3P1, CCSER1,
NF1, SESTD1, ZNF160, MARK3P1, CTNND1, RP11-255H23.2, BMP2KL, KMT2C, LNPEP, USP34, NAALADL2, DGKH, ZNF75BP, GTF2I, MBD5, TRIM13, ARHGAP32, RP1-37M3.8, RP11-22B10.3, BNIP3P26, RABGAP1L, IKZF2, NFAT5, VPS13B, SCAF11,
AC013410.1, ZNF292, INSYN2A, OMG, RP11-123C21.2, RP11-123C21.3, ENTPD3, USF3, PGAP1, FAM117B, BICRAL, RP11-420A21.1, FNTA, SDR42E1, TIGD1, RPL18P10, RAB11FIP1P1, RP11-507K12.1, ZNF836, BPTF, DMP1, RP11-351O1.4, RCOR3, NDUFS5P1, REL,
ZNF33A, ZNF493, MAST4, MLH3, PUM2, CENPUP2, RP11-204M4.1, SPIN2A, CYP19A1, TOGARAM1, DSPP, ADAM10, MCTP2, FSTL4, AGO4, NPAP1, CMYA5, YBX1P7, DDX18P5, ZNF641, ZNF808, ZNF280D, TBX3, WDFY3, ATAD2B,
BMPR2, KRTAP5-7, AR, ZKSCAN1, SP1, AC006461.2, OR7A19P, RP11-342L8.2, TP53BP1, ZNF704, SERINC5, STON2, SORL1, RP1-95L4.2, POU5F2, PAN3, ZNF43, RP1-315G1.1, ACP6, VPS13D, ST3GAL5, FRY, ATF7IP, PCDHB14, ADNP,
LONP2, MRTFB, MINDY2, RP11-32A1.2, RBMS1, RP11-629O1.3, KIDINS220, ANKMY1, SLC68A2P, BNIP3P39, ZNF776, HLA-DQA1, BRWD1P3, BRD10, RP5-1049G16.4, CTD-2062A1.2, RP11-386M24.5, ZNF561, OXR1, PPP1R11P2, RP11-332O19.2, NCOA2, FSIP2, MAP4K3, MARK2P4,
AKAP11, ICE2, TNKS, ZNF439, DOCK1, ZNF91, FAT1, RP11-631M21.7, GDAP2, BCAS3, MKLN1, GSTO2, ADGB, RP11-354B3.1, ZNF671, RP11-351O1.3, RPS15AP34, PSMD10P1, SAMD12, STK32A, INO80D, RP11-393I2.2, ARL4AP1, RPL37P1, ARAP2,
MON2, ARHGEF9, ZNF586, SHROOM2, ZNF846, ARHGEF11, ZNF708, PATJ, SETD2, BTBD16, RP11-74D7.1, NOTCH2NLA, ZNF626, TRIM38, KRABD5, IRS1, FRYL, AC091492.2, COL4A5, GGNBP1, TMEM168, ZNF440, KDM5B, RP11-274B21.1, ZNF655,
RP11-162G10.1, SPDYE16, SNX13, COX6CP14, ELK4, SIDT1, ZNF552, SPDYE10, ZBTB37, TMEM63A, ATP8B1, POLR2J2, NCOA1, B4GALNT2, RP11-1023L17.1, RFX7, FBXL4, ZFP62, LRBA, ZNF83, FRK, ZNF252P, MLLT10, WDR74, MSI2,
RC3H1, MCC, CABYRP1, TIA1, ZNF638, VPS13C, AC114812.9, SPDYE8, RP11-556O9.4, COX5BP3, RP11-72I18.1, BNIP3P8, CRIPTOP5, TMTC2, HECTD2, SPIDR, AC002429.4, RP11-829H16.5, PCF11, RP11-44F21.4, CC2D2A, MBTD1, RP11-88E18.1, RALGAPA1, PCMTD1,
SPINK14, ACTR3C, AP000769.1, KMT5B, ZNF562, BNIP3P25, ZNF33B, MAP3K5, RNASEL, SZT2, ZNF441, FAM174B, SMAD6, ZNF480, ABRA, LRRN3, DDX6, RP11-399K21.5, RP11-124L9.2, GAPDHP42, CLOCK, PPFIBP2, KIAA1217, SLC25A39P1, TRIM4,
KLHL24, BNIP3P42, INTU, POLI, TRIP11, TET3, DNAAF9, LCOR, KRTAP5-9, CCNT2, POC1B, TRAK1, RP11-453N18.1, ZBTB44, ZNF33BP1, PCDHB19P, AP004289.1, ARFGEF1, ZNF587B, RP11-46A10.6, LRRTM2, LARGE1, WSCD2, AC007000.10, TCF12
